# GOBP_APOPTOTIC_PROCESS_INVOLVED_IN_HEART_MORPHOGENESIS

Organism: Mus musculus
Source: MSigDB 2026.2.Mm, GO biological process

apoptotic process involved in heart morphogenesis

Members (6):
Ccn1, Foxc1, Foxc2, Hand2, Nkx2-5, Tgfb2

Exact source: GO:0003278
